CD4-positive, alpha-beta T cell differentiation
Gallus gallus, Gene Ontology annotations

The process in which a relatively unspecialized T cell acquires specialized features of a mature CD4-positive, alpha-beta T cell.

Identifier: GO:0043367
Synonyms: CD4-positive, alpha beta T cell differentiation; CD4-positive, alpha-beta T lymphocyte differentiation; CD4-positive, alpha-beta T-cell differentiation; CD4-positive, alpha-beta T-lymphocyte differentiation
Parent terms: is a CD4-positive, alpha-beta T cell activation; is a alpha-beta T cell differentiation
Child terms with annotated genes: CD4-positive, CD25-positive, alpha-beta regulatory T cell differentiation (1); T-helper cell differentiation (15); CD4-positive, alpha-beta T cell lineage commitment (4)
Aspect: biological process
Evidence codes: IEA electronic annotation

Genes annotated directly (1):
- RSAD2 (radical S-adenosyl methionine domain containing 2): involved in, IEA

Further genes annotated to more specific terms (16):
GATA3, ENTPD7, IL10, A0A8V0XN35, MYB, STAT4, IL12B, MTOR, IRF4, TBX21, TOX, KMT2A, NFKBIZ, PIK3R1, ASCL2, PDP2
